# embryonic cortex

Organism: Drosophila melanogaster
Source: Alliance of Genome Resources curated wild-type expression

The outer region of cytoplasm of a syncytial blastoderm embryo. It has a distinct cytoskeletal structure, different from the rest of the cytoplasm, and encompasses the region to which nuclei migrate during blastoderm stages.

Genes expressed here (29):
- Fkbp12 (FK506-binding protein 12kD): (embryonic stage 5, immunohistochemistry) PMID:30637096; (embryonic stage 5, RNA in situ) PMID:30637096
- aop (anterior open): (embryonic stage 5, immunohistochemistry) PMID:10079364
- lark (lark): (embryonic stage 4, immunohistochemistry) PMID:10570470
- Pex5 (Peroxin 5): (embryonic stage 4, RNA in situ) PMID:32191843
- InR (Insulin-like receptor): (embryonic stage 2, RNA in situ) PMID:17462750; (embryonic stage 1, RNA in situ) PMID:17462750
- Xpd (Xeroderma pigmentosum D): (embryonic stage 4, immunohistochemistry) PMID:10198066
- Pex19 (Peroxin 19): (embryonic stage 5, RNA in situ) PMID:32191843
- woc (without children): (embryonic stage 3, RNA in situ) PMID:10993670; (embryonic cycle 8, RNA in situ) PMID:10993670; 9 more
- Pex7 (Peroxin 7): (embryonic stage 4, RNA in situ) PMID:32191843
- ogre (optic ganglion reduced): (embryonic stage 5, RNA in situ) PMID:10352230
- Ube3a (Ubiquitin protein ligase E3A): (embryonic cycle 5, immunohistochemistry) PMID:18701717; (embryonic cycle 6, immunohistochemistry) PMID:18701717; 10 more
- HnRNP-K (Heterogeneous nuclear ribonucleoprotein K): (embryonic cycle 13, immunohistochemistry) PMID:10523673; (embryonic cycle 11, immunohistochemistry) PMID:10523673; 2 more
- Fak (Focal adhesion kinase): (embryonic stage 4, immunohistochemistry) PMID:10585440; (embryonic stage 5, immunohistochemistry) PMID:10585440
- Taf10 (TBP-associated factor 10): (embryonic cycle 4, immunohistochemistry) PMID:10669741; (embryonic stage 2, immunohistochemistry) PMID:10669741; 10 more
- CG31776 (uncharacterized protein): (embryonic stage 5, RNA in situ) PMID:16251381; (embryonic stage 4, RNA in situ) PMID:16251381; 1 more
- Pex3 (Peroxin 3): (embryonic stage 5, RNA in situ) PMID:32191843
- Inx2 (Innexin 2): (embryonic stage 5, RNA in situ) PMID:10352230
- Pex6 (Peroxin 6): (embryonic stage 4, RNA in situ) PMID:32191843
- Apc2 (Adenomatous polyposis coli 2): (embryonic stage 4, immunohistochemistry) PMID:10559900; (embryonic stage 4, immunohistochemistry) PMID:10473121; 1 more
- Sumo (Small ubiquitin like modifier): (embryonic stage 1, immunohistochemistry) PMID:10629064; (embryonic stage 2, immunohistochemistry) PMID:10629064
- betaCOP (Coat Protein (coatomer) beta): (embryonic stage 5, immunohistochemistry) PMID:10953008; (embryonic stage 4, immunohistochemistry) PMID:10953008
- Dok (Downstream of kinase): (embryonic stage 4, immunohistochemistry) PMID:16339186; (embryonic stage 5, immunohistochemistry) PMID:16339186; 2 more
- Pex10 (Peroxin 10): (embryonic stage 4, RNA in situ) PMID:32191843
- pbl (pebble): (embryonic cycle 8, immunohistochemistry) PMID:10640710; (embryonic cycle 5, immunohistochemistry) PMID:10640710; 7 more
- jumu (jumeau): (embryonic stage 4, immunohistochemistry) PMID:10887088
- Pex14 (Peroxin 14): (embryonic stage 5, RNA in situ) PMID:32191843
- Tm1 (Tropomyosin 1): (embryonic stage 5, RNA in situ) PMID:7958428; (embryonic stage 5, in situ reporter) PMID:7958428
- Taf10b (TBP-associated factor 10b): (embryonic stage 9, immunohistochemistry) PMID:10669741; (embryonic cycle 6, immunohistochemistry) PMID:10669741; 14 more
- Cen (Centrocortin): (embryonic stage 6, RNA in situ); (embryonic stage 5, RNA in situ); 1 more

Identifier: FBbt:00000053
Parent terms: is a cell component; part of pre-blastoderm embryo; part of blastoderm embryo; part of gastrula embryo
